Gene set: Exocrine Pancreatic Insufficiency
Species: Homo sapiens
Database: Harmonizome dataset DisGeNET Gene-Disease Associations
Link: https://www.disgenet.org/browser/0/1/0/C0267963
Set type: disease
Association: gene-disease associations curated from genetic association studies
Measurement: genetic association by data aggregation from genome-wide association and other genetic association studies

Genes (80):
STX1A MUC16 UBR1 BRCA2 PDX1 GCK MLN SBDS APPL1 KCNJ11 PRSS2 NEUROD1 HNF4A SMAD4 TTR ALB JAG1 CELA3A MTOR PALB2 EFL1 TP53 ATP6AP1 HNF1B KCNIP4
BLK CEL XRCC1 DNAJC21 CELA1 SLC9A6 EIF2AK3 KRT8 BRCA1 CTRL ABCC8 SRP54 CFTR SLC12A2 OGG1 HFE PAX4 TFPI DCTN4 KLF11 REG1A BPTF VWF TGFB1 OFD1
ADRB2 CTRC CDKN2A HSD17B6 FCGR2A GIP CHEK1 MUS81 PRSS1 CELA3B INS TNF GATA6 KEAP1 PALLD SST KRAS PUF60 CTNS TXNRD1 SCT CLCA4 HNF1A COX4I2 HPGDS
CCL21 GSTP1 GLIS3 SPINK1 ARX
